Disease: Waardenburg syndrome type 4B
Species: Rattus norvegicus
Database: Rat Genome Database disease ontology annotations
Description: A Waardenburg syndrome characterized by pigmentary abnormalities of the hair, skin, and eyes, congenital sensorineural hearing loss, and Hirschsprung disease that has material basis in homozygous and heterozygous mutation in the EDN3 gene on chromosome 20q13.
Identifier: DOID:0110954
Synonyms: Waardenburg syndrome type IVB; Waardenburg syndrome with Hirschsprung disease type 4B; WS4B
Parent terms: is a Waardenburg Syndrome Type 4
Evidence codes: ISO sequence orthology; ISS sequence or structural similarity

Genes annotated directly (1):
- Edn3 (endothelin 3): ISO from CTD; ISO from ClinVar PMID:24033266; ISS from MouseDO | susceptibility, ISO from OMIM
